Organism: Homo sapiens
Source: HGNC gene groups

Members (3):
- ZER1
- ZYG11A
- ZYG11B

Gene group: ZYG11 cell cycle regulator family (ZYG11)
Identifier: HGNC group 6
